Organism: Homo sapiens
Source: Harmonizome dataset Pathway Commons Protein-Protein Interactions
Set type: interacting protein
Association: protein-protein associations from low-throughput or high-throughput protein-protein interaction data
Measurement: association by data aggregation

Genes (13):
- MYL12A (myosin light chain 12A)
- SEPHS1 (selenophosphate synthetase 1)
- NAA10 (N-alpha-acetyltransferase 10, NatA catalytic subunit)
- APP (amyloid beta precursor protein)
- DDI2 (DDI proteasomal shuttling factor 2)
- NAA15 (N-alpha-acetyltransferase 15, NatA auxiliary subunit)
- NAA50 (N-alpha-acetyltransferase 50, NatE catalytic subunit)
- ARRB1 (arrestin beta 1)
- NAA16 (N-alpha-acetyltransferase 16, NatA auxiliary subunit)
- HTT (huntingtin)
- UBC (ubiquitin C)
- UBQLN1 (ubiquilin 1)
- EIF1B (eukaryotic translation initiation factor 1B)

Gene set: HYPK
huntingtin interacting protein K.  (NCBI Entrez Gene Database, 25764)
Link: http://www.ncbi.nlm.nih.gov/gene/25764
